Gene set: excretory pore
Species: Caenorhabditis elegans
Database: WormEnrichr library Anatomy GeneRIF Predicted zscore
Set type: genes predicted for the term from their co-expression with genes already linked to it

Genes (200):
F54F11.1 twf-2 C24B5.4 F33H2.8 mps-2 C49F5.13 arl-3 Y47G6A.32 hlh-13 hlh-32 C08F1.11 cutl-3 F28G4.2 syd-9 mig-18 T05A7.11 jbts-14 ast-1 Y58A7A.2 ZK1225.1 F17B5.6 M153.5 C03C10.5 srlf-27 zmp-5
ZK512.1 dsl-6 tctn-1 C29A12.6 Y45F10B.59 Y22D7AL.6 nhr-270 F36H1.11 ceh-31 atf-8 C50B8.4 lgc-27 ZK792.7 ehn-3 T09F5.1 hil-7 swip-10 C06C3.4 hot-6 ZK813.6 ceh-28 F13E9.11 cutl-13 lin-11 str-6
bbs-1 K07C11.10 nssp-25 C06E7.88 T19E7.6 xbx-4 Y71F9AR.2 Y116A8C.3 his-41 unc-3 sgca-1 EGAP9.3 nstp-3 hhat-1 fbxa-137 gtnt-14 fbxc-20 Y81G3A.4 F46G11.6 dylt-2 F31C3.6 ces-1 ric-19 unc-115 abch-1
C11H1.7 T02G5.4 K02E10.6 sfrp-1 ifta-2 F11E6.9 F56B3.2 dmd-4 fax-1 dyf-18 hlh-10 cutl-24 mksr-2 ZK813.5 F20G2.3 lgc-20 dhs-5 hlh-6 mig-17 lpr-6 W01C9.1 tmem-231 F59B2.8 Y105E8A.34 F21H7.3
cutl-10 T13C5.3 che-13 F48F7.3 F56D2.3 ceh-22 F31E3.12 dsl-7 F38B6.3 nhr-150 ift-20 tbx-2 ceh-34 lpr-4 R01H2.8 ven-1 dmd-5 eyg-1 R07E5.17 lpr-5 F25D1.3 che-2 bus-12 C03A3.1 lim-7
Y40A1A.3 bbs-2 sgn-1 unc-42 bro-1 calf-1 Y41D4B.6 zchc-1A F26E4.3 W04A8.4 scpl-3 clhm-1 lpr-3 daf-19 hda-11 F46F11.7 ZC168.2 bus-18 B0365.9 dbd-6 ZC449.2 F52B10.3 spp-7 Y110A2AL.4 tmem-218
nmgp-1 ctg-1 T01D1.8 K02E10.4 cutl-9 bbs-9 F54E2.2 rga-2 C44H9.7 srf-5 spp-13 K01C8.2 str-173 rig-5 bbs-8 M03F4.6 Y51H7C.12 fkb-7 dyf-1 bkip-1 Y71F9B.9 C56G2.4 nspg-5 rml-3 C26B9.3
dma-1 Y23H5B.8 F58E2.5 M01H9.2 lron-8 bus-17 C35A5.11 F59B2.9 mksr-1 F53A3.1 gtnt-2 str-18 lntl-1 nhr-56 osm-12 mls-1 dyf-13 C27A2.8 B0205.4 nhr-194 mks-3 zig-8 W04E12.9 T21D12.7 unc-24
